# PTPRF

Organism: Homo sapiens
Source: miEAA, NPInter mature

microRNAs (54):
hsa-miR-1-3p, hsa-miR-1226-3p, hsa-miR-1229-3p, hsa-miR-125b-2-3p, hsa-miR-1276, hsa-miR-132-3p, hsa-miR-1321, hsa-miR-139-3p, hsa-miR-149-3p, hsa-miR-151a-3p, hsa-miR-15b-5p, hsa-miR-199a-3p, hsa-miR-199b-3p, hsa-miR-206, hsa-miR-212-3p, hsa-miR-221-3p, hsa-miR-298, hsa-miR-299-3p, hsa-miR-29b-2-5p, hsa-miR-302c-3p, hsa-miR-3064-3p, hsa-miR-3065-3p, hsa-miR-3121-3p, hsa-miR-3129-5p, hsa-miR-3185,
hsa-miR-323a-3p, hsa-miR-330-3p, hsa-miR-33a-3p, hsa-miR-371a-3p, hsa-miR-409-3p, hsa-miR-4270, hsa-miR-4291, hsa-miR-4308, hsa-miR-431-3p, hsa-miR-432-3p, hsa-miR-455-3p, hsa-miR-485-3p, hsa-miR-495-3p, hsa-miR-513b-5p, hsa-miR-520g-3p, hsa-miR-520h, hsa-miR-548c-3p, hsa-miR-570-3p, hsa-miR-576-3p, hsa-miR-613, hsa-miR-618, hsa-miR-624-3p, hsa-miR-6504-3p, hsa-miR-7-1-3p, hsa-miR-7-2-3p,
hsa-miR-744-3p, hsa-miR-892a, hsa-miR-922, hsa-miR-943
